ZNF335 (Homo sapiens): relations recorded in curated interaction databases

ZNF335 interacts with ASH2L (IntAct/BioGRID) [PMID 19131338]; CCAR2 (IntAct/BioGRID) [PMID 19131338]; CCR4 (BioGRID) [PMID 18180299]; CDK4 (IntAct/BioGRID) [PMID 22094256]; CDK6 (IntAct/BioGRID) [PMID 22094256]; DDX5 (IntAct) [PMID 19131338]; EIF4A3 (IntAct) [PMID 19131338]; EMSY (IntAct/BioGRID) [PMID 19131338]; GATAD1 (BioGRID) [PMID 26841866]; GLI4 (BioGRID) [PMID 33961781]; H2AB2 (BioGRID) [PMID 33961781]; H2AB3 (BioGRID) [PMID 33961781]; H2AC11 (IntAct) [PMID 19131338]; H2AC13 (IntAct) [PMID 19131338]; H2AC15 (IntAct) [PMID 19131338]; H2AC16 (IntAct) [PMID 19131338]; H2AC17 (IntAct) [PMID 19131338]; HCFC1 (IntAct/BioGRID) [PMID 19131338]; HSPA8 (IntAct) [PMID 19131338]; HSPB2 (IntAct/BioGRID) [PMID 26465331]; KANSL1 (IntAct) [PMID 19131338]; KRR1 (BioGRID) [PMID 33961781]; MATR3 (IntAct) [PMID 19131338]; MKI67 (IntAct) [PMID 19131338]; NCOA6 (BioGRID/HPRD) [PMID 12215545].
ZNF335 interacts with NOTCH2 (BioGRID) [PMID 33961781]; NUMA1 (IntAct) [PMID 19131338]; PHF12 (BioGRID) [PMID 26841866]; PRNP (BioGRID) [PMID 36543142]; RBBP5 (IntAct/BioGRID) [PMID 19131338]; RBBP7 (IntAct) [PMID 19131338]; RPL3 (BioGRID) [PMID 33961781]; RPSA (IntAct/BioGRID) [PMID 26186194, 28514442, 33961781]; RUVBL2 (IntAct) [PMID 19131338]; SRSF5 (BioGRID) [PMID 33961781]; TFAP4 (BioGRID) [PMID 19505873]; TOP3B (BioGRID) [PMID 35748872]; TUBB (IntAct) [PMID 19131338]; USP7 (BioGRID) [PMID 36243803]; WDR5 (IntAct/BioGRID) [PMID 19131338].
ZNF335 is in a complex with ASH2L (CORUM) [PMID 19131338]; CCAR2 (CORUM) [PMID 19131338]; EMSY (CORUM) [PMID 19131338]; RBBP5 (CORUM) [PMID 19131338]; WDR5 (CORUM) [PMID 19131338].